Set: nr4a3
Species: Homo sapiens
Database: Harmonizome dataset GeneRIF Biological Term Annotations
Description: nuclear receptor subfamily 4, group A, member 3. This gene encodes a member of the steroid-thyroid hormone-retinoid receptor superfamily. The encoded protein may act as a transcriptional activator. The protein can efficiently bind the NGFI-B Response Element (NBRE). Three different versions of extraskeletal myxoid chondrosarcomas (EMCs) are the result of reciprocal translocations between this gene and other genes. The translocation breakpoints are associated with Nuclear Receptor Subfamily 4, Group A, Member 3 (on chromosome 9) and either Ewing Sarcome Breakpoint Region 1 (on chromosome 22), RNA Polymerase II, TATA Box-Binding Protein-Associated Factor, 68-KD (on chromosome 17), or Transcription factor 12 (on chromosome 15). Multiple transcript variants encoding different isoforms have been found for this gene. [provided by RefSeq, Mar 2010] (NCBI Entrez Gene Database, 8013)
Set type: biological term
Association: gene-biological term associations from literature-supported statements describing functions of genes
Measurement: association by literature curation

Genes (6):
- VDR (vitamin D receptor)
- NR4A3 (nuclear receptor subfamily 4 group A member 3)
- NR4A1 (nuclear receptor subfamily 4 group A member 1)
- RUNX1 (RUNX family transcription factor 1)
- NR4A2 (nuclear receptor subfamily 4 group A member 2)
- EWSR1 (EWS RNA binding protein 1)
